# CHEMBL375284

Organism: Homo sapiens
Source: DSigDB
Evidence: kinase inhibitor profiling, Roche panel

Targets (3):
- FLT3 (fms related receptor tyrosine kinase 3): Ki 3.98107 nM
- CSF1R (colony stimulating factor 1 receptor): Ki 2.51189 nM
- FLT1 (fms related receptor tyrosine kinase 1): Ki 3.98107 nM
